Organism: Sus scrofa
Source: Gene Ontology annotations
Aspect: molecular function
Evidence codes: IDA direct assay; IEA electronic annotation; ISS sequence or structural similarity

Genes annotated directly (5):
- ATP1A2 (ATPase Na+/K+ transporting subunit alpha 2): enables, IEA
- ATP1A4 (ATPase Na+/K+ transporting subunit alpha 4): enables, IEA
- ATP1A1 (ATPase Na+/K+ transporting subunit alpha 1): enables, IDA (occurs in kidney outer medulla cell; occurs in renal medulla) PMID:18075585; IDA PMID:19542013; IEA; ISS
- ATP12A (ATPase H+/K+ transporting non-gastric alpha2 subunit): enables, IEA
- ATP1B1 (ATPase Na+/K+ transporting subunit beta 1): enables, IDA PMID:19542013; IEA

Complexes and other annotated entities (1):
- Sodium:potassium-exchanging ATPase complex, FXYD2 variant: enables, IDA PMID:18075585

GO term: P-type sodium:potassium-exchanging transporter activity
Enables the transfer of a solute or solutes from one side of a membrane to the other according to the reaction: ATP + H2O + Na+(in) + K+(out) = ADP + phosphate + Na+(out) + K+(in).
Identifier: GO:0005391
Synonyms: P-type sodium:potassium-exchanging ATPase activity; sodium/potassium-exchanging ATPase activity; sodium/potassium-transporting ATPase activity; sodium:potassium exchanging ATPase activity; sodium:potassium-exchanging ATPase activity
Parent terms: is a P-type sodium transporter activity; is a P-type potassium transmembrane transporter activity
